Gene list: leydig cell hypoplasia
Species: Mus musculus (genes given as human orthologs)
Database: Harmonizome dataset MPO Gene-Phenotype Associations
Link: http://www.informatics.jax.org/searches/Phat.cgi?id=MP:0005536
Set type: phenotype
Association: gene-phenotype associations from phenotyping studies of knockout mice
Measurement: association by various assays depending on phenotype

Genes (19):
ACOX1, AR, ARX, BCS1L, BGLAP, CDK4, DHH, EGR1, FAM20C, KISS1, KISS1R, LHB, LHCGR, PLEKHA1, PROKR2, SGPL1, SH2B1, SIRT1, WWOX
